Organism: Mus musculus
Source: Alliance of Genome Resources curated wild-type expression
Aspect: anatomical structure

Genes expressed here (148):
- Aimp1 (aminoacyl tRNA synthetase complex-interacting multifunctional protein 1): (TS15, RNA in situ) PMID:9770485; (TS15, RNA in situ) PMID:11232242
- Aldh1a1 (aldehyde dehydrogenase family 1, subfamily A1): (TS14, RNA in situ) PMID:10837133; (TS14, RNA in situ) PMID:11044606; 4 more
- Aldh1a2 (aldehyde dehydrogenase family 1, subfamily A2): (TS14, immunohistochemistry) PMID:10570467; (TS15, immunohistochemistry) PMID:11025231; 1 more
- Aldh1a3 (aldehyde dehydrogenase family 1, subfamily A3): (TS15, RNA in situ) PMID:11013254; (TS15, RNA in situ) PMID:16973151; 2 more
- Alyref (Aly/REF export factor): (TS14, RNA in situ) PMID:33548738
- Arid1b (AT-rich interaction domain 1B): (TS15, RNA in situ) PMID:21647563
- Ascl1 (achaete-scute family bHLH transcription factor 1): (TS15, immunohistochemistry) PMID:15733660; (TS15, RNA in situ) PMID:8217843; 1 more
- Bak1 (BCL2-antagonist/killer 1): (TS15, RNA in situ) PMID:29775594
- Bax (BCL2-associated X protein): (TS15, RNA in situ) PMID:29775594
- Bdkrb2 (bradykinin receptor, beta 2): (TS15, RNA in situ) PMID:23132855
- Bmp4 (bone morphogenetic protein 4): (TS14, RNA in situ) PMID:9851982; (TS14, RNA in situ) PMID:19393343; 3 more
- Bmp7 (bone morphogenetic protein 7): (TS14, RNA in situ) PMID:15843411; (TS15, RNA in situ) PMID:9056639
- Bmpr1b (bone morphogenetic protein receptor, type 1B): (TS14, RNA in situ) PMID:19393343
- C5ar1 (complement component 5a receptor 1): (TS15, RNA in situ) PMID:23420882
- Cbx2 (chromobox 2): (TS15, RNA in situ) PMID:9312051
- Chd7 (chromodomain helicase DNA binding protein 7): (TS15, immunohistochemistry) PMID:26670829
- Cited2 (Cbp/p300-interacting transactivator, with Glu/Asp-rich carboxy-terminal domain, 2): (TS15, RNA in situ) PMID:19598128
- Ckb (creatine kinase, brain): (TS15, RNA in situ) PMID:33548738; (TS14, RNA in situ) PMID:33548738
- Col2a1 (collagen, type II, alpha 1): (TS15, immunohistochemistry) PMID:1879364
- Col9a1 (collagen, type IX, alpha 1): (TS15, RNA in situ) PMID:33548738; (TS14, RNA in situ) PMID:33548738
- Ctnnb1 (catenin beta 1): (TS15, immunohistochemistry) PMID:16973151
- Ctnnd2 (catenin delta 2): (TS15, RNA in situ) PMID:16973151; (TS15, immunohistochemistry) PMID:16973151
- Cyp26a1 (cytochrome P450, family 26, subfamily a, polypeptide 1): (TS14, RNA in situ) PMID:10490294; (TS14, RNA in situ) PMID:10906479; 1 more
- Daam1 (dishevelled associated activator of morphogenesis 1): (TS15, RNA in situ) PMID:15533824
- Dach1 (dachshund family transcription factor 1): (TS14, RNA in situ) PMID:9915577; (TS15, RNA in situ) PMID:9915577; 2 more
- Dag1 (dystroglycan 1): (TS15, immunohistochemistry) PMID:17676646
- Dclk1 (doublecortin-like kinase 1): (TS14, immunohistochemistry) PMID:18231966
- Dct (dopachrome tautomerase): (TS15, RNA in situ) PMID:1280558; (TS15, RNA in situ) PMID:11456441; 1 more
- Dmd (dystrophin, muscular dystrophy): (TS15, knock-in reporter) PMID:9626497
- Dot1l (DOT1 like histone lysine methyltransferase): (TS15, knock-in reporter) PMID:18787701
- Edn1 (endothelin 1): (TS15, RNA in situ) PMID:8575440
- Epha5 (Eph receptor A5): (TS14, knock-in reporter) PMID:19326470
- Ephb2 (Eph receptor B2): (TS14, RNA in situ) PMID:7947319; (TS15, RNA in situ) PMID:7947319
- Etv1 (ets variant 1): (TS15, RNA in situ) PMID:9285689
- Etv4 (ets variant 4): (TS15, RNA in situ) PMID:9285689
- Etv5 (ets variant 5): (TS14, RNA in situ) PMID:11578874
- Fgf15 (fibroblast growth factor 15): (TS15, RNA in situ) PMID:12915315; (TS15, RNA in situ) PMID:9310317
- Flrt3 (fibronectin leucine rich transmembrane protein 3): (TS15, knock-in reporter) PMID:18448090
- Foxc2 (forkhead box C2): (TS15, RNA in situ) PMID:9409679
- Foxg1 (forkhead box G1): (TS15, RNA in situ) PMID:11830578
- Foxj3 (forkhead box J3): (TS15, RNA in situ) PMID:15366017
- Fscn1 (fascin actin-bundling protein 1): (TS15, RNA in situ) PMID:15465486
- Fzd5 (frizzled class receptor 5): (TS15, RNA in situ) PMID:10559494; (TS15, RNA in situ) PMID:18489003; 1 more
- Gas1 (growth arrest specific 1): (TS14, RNA in situ) PMID:11456441; (TS15, RNA in situ) PMID:11231094; 1 more
- Gbx1 (gastrulation brain homeobox 1): (TS14, RNA in situ) PMID:12799077; (TS15, RNA in situ) PMID:14745958
- Gipc1 (GIPC PDZ domain containing family, member 1): (TS14, RNA in situ) PMID:26013465
- Gja1 (gap junction protein, alpha 1): (TS14, immunohistochemistry) PMID:1315676; (TS15, RNA in situ) PMID:9285645
- Gli1 (GLI-Kruppel family member GLI1): (TS15, RNA in situ) PMID:8150204
- Gli2 (GLI-Kruppel family member GLI2): (TS15, RNA in situ) PMID:8150204; (TS15, immunohistochemistry) PMID:19505455
- Gli3 (GLI-Kruppel family member GLI3): (TS15, immunohistochemistry) PMID:19505455; (TS15, RNA in situ) PMID:8150204
- Glis3 (GLIS family zinc finger 3): (TS15, RNA in situ) PMID:14500813
- Gpx4 (glutathione peroxidase 4): (TS15, RNA in situ) PMID:16458079
- Gtf2i (general transcription factor II I): (TS14, immunohistochemistry) PMID:20642858
- H2ac24 (H2A clustered histone 24): (TS14, RNA in situ) PMID:33548738
- Hes1 (hes family bHLH transcription factor 1): (TS15, RNA in situ) PMID:24148613; (TS14, RNA in situ) PMID:24148613
- Hes5 (hes family bHLH transcription factor 5): (TS15, RNA in situ) PMID:24148613
- Hes6 (hairy and enhancer of split 6): (TS15, RNA in situ) PMID:10851137; (TS14, RNA in situ) PMID:10851137
- Hipk2 (homeodomain interacting protein kinase 2): (TS15, RNA in situ) PMID:16537918
- Hmgn1 (high mobility group nucleosomal binding domain 1): (TS15, immunohistochemistry) PMID:18502697
- Homez (homeodomain leucine zipper-encoding gene): (TS15, RNA in situ) PMID:12925734
- Htr2b (5-hydroxytryptamine (serotonin) receptor 2B): (TS15, immunohistochemistry) PMID:9165122
- Id1 (inhibitor of DNA binding 1, HLH protein): (TS15, RNA in situ) PMID:8989524
- Id2 (inhibitor of DNA binding 2): (TS15, RNA in situ) PMID:8989524
- Id3 (inhibitor of DNA binding 3): (TS15, RNA in situ) PMID:8989524
- Jade1 (jade family PHD finger 1): (TS14, knock-in reporter) PMID:14612400
- Jag1 (jagged 1): (TS15, immunohistochemistry) PMID:19389370; (TS15, RNA in situ) PMID:24148613; 1 more
- Kctd11 (potassium channel tetramerisation domain containing 11): (TS15, RNA in situ) PMID:12186855
- Kif13a (kinesin family member 13A): (TS15, RNA in situ) PMID:11374900
- Kremen1 (kringle containing transmembrane protein 1): (TS15, RNA in situ) PMID:11267660
- Lamb1 (laminin B1): (TS15, RNA in situ) PMID:1725162
- Lamc1 (laminin, gamma 1): (TS15, RNA in situ) PMID:1725162
- Lhx2 (LIM homeobox protein 2): (TS15, RNA in situ) PMID:24148613; (TS15, RNA in situ) PMID:11641222; 1 more
- Mab21l2 (mab-21-like 2): (TS15, RNA in situ) PMID:33548738
- Mif (macrophage migration inhibitory factor (glycosylation-inhibiting factor)): (TS15, RNA in situ) PMID:10473131
- Mitf (melanogenesis associated transcription factor): (TS15, RNA in situ) PMID:26876013; (TS15, RNA in situ) PMID:8837770; 3 more
- Msx2 (msh homeobox 2): (TS15, RNA in situ) PMID:9851982; (TS15, RNA in situ) PMID:1682128
- Mthfd2 (methylenetetrahydrofolate dehydrogenase (NAD+ dependent), methenyltetrahydrofolate cyclohydrolase): (TS15, RNA in situ) PMID:15342116
- Mtrr (5-methyltetrahydrofolate-homocysteine methyltransferase reductase): (TS15, knock-in reporter) PMID:17369066
- Mtus1 (mitochondrial tumor suppressor 1): (TS15, RNA in situ) PMID:24288149; (TS14, RNA in situ) PMID:24288149
- Myt1 (myelin transcription factor 1): (TS15, RNA in situ) PMID:24214099
- Ncam1 (neural cell adhesion molecule 1): (TS14, immunohistochemistry) PMID:8176756; (TS15, immunohistochemistry) PMID:8176756
- Necab2 (N-terminal EF-hand calcium binding protein 2): (TS15, RNA in situ) PMID:11641222; (TS14, RNA in situ) PMID:11641222
- Nes (nestin): (TS15, immunohistochemistry) PMID:10842089
- Nid1 (nidogen 1): (TS15, immunohistochemistry) PMID:1725162
- Nog (noggin): (TS14, RNA in situ) PMID:19393343
- Notch1 (notch 1): (TS15, RNA in situ) PMID:17685488; (TS15, RNA in situ) PMID:24148613
- Notch2 (notch 2): (TS15, knock-in reporter) PMID:10393120
- Ociad1 (OCIA domain containing 1): (TS15, RNA in situ) PMID:12889067
- Otx1 (orthodenticle homeobox 1): (TS15, RNA in situ) PMID:11493524; (TS15, RNA in situ) PMID:24148613; 1 more
- Otx2 (orthodenticle homeobox 2): (TS14, immunohistochemistry) PMID:26013465; (TS14, RNA in situ) PMID:11105055; 8 more
- Palm (paralemmin): (TS15, immunohistochemistry) PMID:15969763
- Pax2 (paired box 2): (TS15, immunohistochemistry) PMID:18489003; (TS15, immunohistochemistry) PMID:11793341; 8 more
- Pax6 (paired box 6): (TS15, RNA in situ) PMID:11641222; (TS15, RNA in situ) PMID:9247336; 11 more
- Pbx3 (pre B cell leukemia homeobox 3): (TS15, RNA in situ) PMID:16434237
- Plagl2 (pleiomorphic adenoma gene-like 2): (TS15, RNA in situ) PMID:16193498
- Plat (plasminogen activator, tissue): (TS15, immunohistochemistry) PMID:15978259
- Pmel (premelanosome protein): (TS15, RNA in situ) PMID:14643677
- Porcn (porcupine O-acyltransferase): (TS14, RNA in situ) PMID:21554866
- Pou2f1 (POU domain, class 2, transcription factor 1): (TS15, immunohistochemistry) PMID:17140559
- Pten (phosphatase and tensin homolog): (TS14, immunohistochemistry) PMID:9990064
- Ptpn23 (protein tyrosine phosphatase, non-receptor type 23): (TS15, knock-in reporter) PMID:19378249
- Rab11fip4 (RAB11 family interacting protein 4 (class II)): (TS15, RNA in situ) PMID:17089410
- Ran (RAN, member RAS oncogene family): (TS15, RNA in situ) PMID:11900983; (TS14, RNA in situ) PMID:11900983
- Rax (retina and anterior neural fold homeobox): (TS14, RNA in situ) PMID:9096350; (TS14, RNA in situ) PMID:24148613; 6 more
- Rdh10 (retinol dehydrogenase 10 (all-trans)): (TS15, RNA in situ) PMID:18399539; (TS15, RNA in situ) PMID:17849458
- Rdh5 (retinol dehydrogenase 5): (TS15, RNA in situ) PMID:26876013
- Rlbp1 (retinaldehyde binding protein 1): (TS15, RNA in situ) PMID:26876013
- Sfrp2 (secreted frizzled-related protein 2): (TS15, RNA in situ) PMID:9853965; (TS14, RNA in situ) PMID:9739103
- Sgo1 (shugoshin 1): (TS15, knock-in reporter) PMID:28465207
- Shisa2 (shisa family member 2): (TS14, RNA in situ) PMID:16773659
- Six3 (sine oculis-related homeobox 3): (TS15, immunohistochemistry) PMID:11458394; (TS14, RNA in situ) PMID:11105055; 10 more
- Six3os1 (SIX homeobox 3, opposite strand 1): (TS15, RNA in situ) PMID:17084678
- Six6 (sine oculis-related homeobox 6): (TS15, RNA in situ) PMID:19229337; (TS15, RNA in situ) PMID:10473118; 5 more
- Slain1 (SLAIN motif family, member 1): (TS14, RNA in situ) PMID:16546155
- Slc19a1 (solute carrier family 19 (folate transporter), member 1): (TS14, immunohistochemistry) PMID:12887734; (TS15, immunohistochemistry) PMID:12887734
- Slit2 (slit guidance ligand 2): (TS14, RNA in situ) PMID:10349621
- Smad1 (SMAD family member 1): (TS15, immunohistochemistry) PMID:19505455
- Snx3 (sorting nexin 3): (TS15, RNA in situ) PMID:20817026
- Sox1 (SRY (sex determining region Y)-box 1): (TS14, RNA in situ) PMID:10446282
- Sox2 (SRY (sex determining region Y)-box 2): (TS15, RNA in situ) PMID:9851982; (TS15, RNA in situ) PMID:29321583
- Sox2ot (SOX2 overlapping transcript (non-protein coding)): (TS15, RNA in situ) PMID:29321583
- Sox3 (SRY (sex determining region Y)-box 3): (TS15, RNA in situ) PMID:8625802
- Spred2 (sprouty-related EVH1 domain containing 2): (TS15, knock-in reporter) PMID:20882678
- Sptbn4 (spectrin beta, non-erythrocytic 4): (TS15, RNA in situ) PMID:11294830
- Tbx1 (T-box 1): (TS15, RNA in situ) PMID:7920656
- Tbx2 (T-box 2): (TS15, RNA in situ) PMID:7920656; (TS15, RNA in situ) PMID:8853987; 1 more
- Tbx20 (T-box 20): (TS15, RNA in situ) PMID:11118890
- Tbx5 (T-box 5): (TS15, RNA in situ) PMID:8853987
- Tgif1 (TGFB-induced factor homeobox 1): (TS15, RNA in situ) PMID:29391420
- Tmed2 (transmembrane p24 trafficking protein 2): (TS15, RNA in situ) PMID:20178780
- Tmem216 (transmembrane protein 216): (TS15, RNA in situ) PMID:38261656
- Trim28 (tripartite motif-containing 28): (TS14, RNA in situ) PMID:33548738
- Tsc22d1 (TSC22 domain family, member 1): (TS15, RNA in situ) PMID:10473130
- Twsg1 (twisted gastrulation BMP signaling modulator 1): (TS14, knock-in reporter) PMID:15843411
- Uba52 (ubiquitin A-52 residue ribosomal protein fusion product 1): (TS14, RNA in situ) PMID:33548738
- Use1 (unconventional SNARE in the ER 1 homolog (S. cerevisiae)): (TS14, RNA in situ) PMID:16939003
- Vangl2 (VANGL planar cell polarity 2): (TS15, immunohistochemistry) PMID:25540130
- Vax1 (ventral anterior homeobox 1): (TS15, RNA in situ) PMID:10421837
- Vax2 (ventral anterior homeobox 2): (TS14, RNA in situ) PMID:10485894; (TS15, RNA in situ) PMID:10595508; 2 more
- Vcl (vinculin): (TS15, immunohistochemistry) PMID:16973151
- Vegfa (vascular endothelial growth factor A): (TS14, knock-in reporter) PMID:22058334; (TS15, knock-in reporter) PMID:22058334
- Vps26b (VPS26 retromer complex component B): (TS15, RNA in situ) PMID:16190980
- Vsx2 (visual system homeobox 2): (TS15, RNA in situ) PMID:24148613; (TS15, RNA in situ) PMID:7914735
- Wnt2b (wingless-type MMTV integration siteWNT): (TS15, RNA in situ) PMID:9545553
- Wnt7b (WNT family member 7B): (TS15, RNA in situ) PMID:8275860
- Zbtb16 (zinc finger and BTB domain containing 16): (TS15, immunohistochemistry) PMID:7892256; (TS15, RNA in situ) PMID:7623123
- Zic2 (zinc finger protein of the cerebellum 2): (TS15, RNA in situ) PMID:29391420
- Zmiz1 (zinc finger, MIZ-type containing 1): (TS15, RNA in situ) PMID:18053775

Further genes annotated to more specific terms (2):
- Arhgef25 (Rho guanine nucleotide exchange factor 25)
- Hoxc9 (homeobox C9)

Structure: optic vesicle
Identifier: EMAPA:16540
Parent terms: part of eye
Child terms with annotated genes: optic vesicle neural ectoderm (10)
